# positive regulation of D-glucose import across plasma membrane

Organism: Gallus gallus
Source: Gene Ontology annotations
Aspect: biological process
Evidence codes: IBA biological aspect of ancestor; IEA electronic annotation

Any process that activates or increases the frequency, rate or extent of the import of the hexose monosaccharide glucose into a cell.

Genes annotated directly (1):
- FAM132A (family with sequence similarity 132 member A): involved in, IBA

Genes annotated directly: involved in, IEA (14):
- IGF1 (insulin like growth factor 1)
- CLTCL1 (clathrin, heavy chain-like 1)
- POU4F2 (POU class 4 homeobox 2)
- PRKCI (protein kinase C iota)
- FGF19 (fibroblast growth factor 19)
- NFE2L2 (nuclear factor, erythroid 2 like 2)
- OSBPL8 (oxysterol binding protein like 8)
- INSR (insulin receptor)
- LOC107051846 (uncharacterized LOC107051846)
- LOC101750560 (uncharacterized LOC101750560)
- PTH (parathyroid hormone)
- CAPN10 (calpain 10)
- A0A8V0YJ50
- RHOQ (ras homolog family member Q)

Identifier: GO:0046326
Synonyms: positive regulation of glucose import; positive regulation of glucose uptake; up regulation of glucose import; up-regulation of glucose import; upregulation of glucose import
Parent terms: is a positive regulation of D-glucose transmembrane transport; is a regulation of D-glucose import across plasma membrane
Regulates: positively regulates D-glucose import across plasma membrane
